Organism: Homo sapiens
Source: ChEA3, ARCHS4 co-expression library
Content: the 300 genes whose expression follows the factor's most closely across public RNA-seq samples

Co-expressed genes (300):
SPANXN3, VN1R4, MYH16, UBE2DNL, POTEB3, OR2A12, DUXAP3, SPANXN4, FAM209B, CAPZA3, SPATA31F2P, TEX28, TMEM128, RGS8, AKNAD1, POLG2, TSSK3, WBP1LP12, PGAM4P2, USP32P3, RPL12P22, MTATP6P16, OR8J2, AXDND1, MORC2,
MISFA, HMGB4, OR2H1, ZNF461, DOCK2, SPACA4, FAM209A, WBP1LP10, MST1L, SLC25A15P4, BTG1, ETS1, PTPRC, MFSD11, EVX1, CYLD, OR7E26P, P2RY8, CYTH1, IKZF1, YPEL5, ELOA2, CYTIP, GPR174, LNPEP,
MBNL1, WBP1LP3, TNFAIP3, WIPF1, CD247, OR52Z1, OR4M1, DOCK10, LY75-CD302, OR7E31P, B2M, GVINP1, SNRK, SLFN5, LCP1, ELF1, DOCK11, CD28, EMB, ENTPD4, MDFIC, P2RY10, RASSF5, CXCR4, ZFC3H1,
GTSF1L, CDC42SE2, MAP3K1, ITGA4, ATM, DOCK8, FCMR, RPL5P34, STK4, ATP11B, TP53TG3D, MTND3P23, HCLS1, CLUHP5, SMCHD1, CD5, IL7R, FYB1, CD48, CRYBG1, LRRC8C, CD3E, LY75, ITGAL, RORA,
STK17B, RHOH, RBL2, KDM2A, AOC2, PPP1R16B, IL10RA, SF3B1, LCP2, FNBP1, CCDC88C, TPT1, OR11I1P, ITK, OR7E156P, RASA3, ZDHHC20, MGAT4A, CLEC2B, CD6, FBXL3, STK17A, KLF13, EVI2B, CASP8,
MCL1, SMCR8, ARHGAP30, CARD11, MYO1G, FAM107B, BCL2, MTND4LP7, GNA13, BTAF1, IL16, TMC8, KDM7A, LCK, ACAP1, ITSN2, CD53, LEF1, ERAP1, ARRDC2, UTRN, NR3C1, MMEL1, TCF7, GPRIN3,
ACTG1P13, ZC3H7A, TRIM22, RNF125, GAS2L1P2, PIK3IP1, DDX6, JADE2, STK10, GIMAP6, BTN3A1, RNF14, GIMAP4, TP53TG3E, RASAL3, ARHGAP15, NCKAP1L, PLEKHA2, ANKRD30BP2, RNF133, IQGAP1, RNF166, STAT1, FLI1, ZAP70,
AKNA, SP140, WDR26, RFTN1, ESYT2, COX6A1, RESF1, TMEM131L, PIK3R1, PPTC7, SSH2, ARHGEF1, RIC1, PRKCH, AKAP13, DDX3X, CREBRF, NIN, ARHGAP45, DDX5, SLC25A31, SPATA31C1, CDC14A, ELK4, NLRC3,
TBC1D10C, POLR2F, SUN2, ATP5MF, RCSD1, LAPTM5, PROK1, SAR1A, SARAF, CDKN1B, POM121L10P, ERBIN, IRF1, SP100, PTPRCAP, TMEM123, BTBD7P2, BAGE2, TUT7, HLA-E, RAB8B, PARP8, RASSF3, SRSF3, LBH,
MALT1, TMEM191A, TRAPPC10, OSBPL8, RASGRP1, ARHGDIB, DOK2, SRSF5, HIPK1, SH2D2A, ACTR3, PBXIP1, UHMK1, TCEA1P1, MTCO3P29, FAM106A, PCNX1, TRBC2, YWHAE, RASGRP2, JAK2, TRAT1, ST6GALNAC2, SPATA13, ZNF721,
DGKE, MSN, TAGAP, CALCOCO1, TXNIP, SETD9, IL27RA, ATXN7, LELP1, OXNAD1, TSC22D3, NUFIP2, TMCO5B, TRIP12, ANAPC11, VCPIP1, COX6B1, RCAN3, ARAP2, PNRC1, PDE7A, PIK3CD, NDUFS5, MEX3C, CCDC69,
DDX60L, H2AP, SYS1, PLEKHF2, PRKCQ, S1PR1, JAK1, EPC1, ROMO1, SASH3, CYLC1, HELZ, LRATD1, ZNF217, INPP5D, PRM1, GIMAP8, ADCY7, TLE4, USP15, TAP1, KIAA0040, SYNE3, NDUFB11, TC2N

Transcription factor: ZBTB1 (zinc finger and BTB domain containing 1)
